GO term: thiosulfate-cyanide sulfurtransferase activity
Species: Homo sapiens
Database: Gene Ontology annotations
Description: Catalysis of the reaction: thiosulfate + hydrogen cyanide = thiocyanate + sulfite + 2 H+.
Identifier: GO:0004792
Parent terms: is a sulfurtransferase activity
Aspect: molecular function
Evidence codes: IBA biological aspect of ancestor; IEA electronic annotation; ISS sequence or structural similarity; TAS traceable author statement

Genes annotated directly (3):
- MOCS3 (molybdenum cofactor synthesis 3): enables, IBA
- MPST (mercaptopyruvate sulfurtransferase): enables, TAS PMID:9070219; IEA
- TST (thiosulfate sulfurtransferase): enables, TAS PMID:9070219; TAS; IEA; ISS
